microRNA set: AC093317.1
Species: Mus musculus
Database: miEAA, NPInter precursor

microRNAs (2):
- mmu-mir-302a
- mmu-mir-21a
